# PMC7677084 F9

Organism: Homo sapiens
Source: Enrichr library PFOCR Pathways 2023
Set type: genes read from a pathway figure of a published paper
Resource: https://pfocr.wikipathways.org/

Genes (26):
MYLK, WNT5A, RGS2, WNT10A, RBX1-PS, WNT16, PRKCE, WNT7A, PPP3CA, DVL1, MEF2C, WNT3A, ADRA1B, NLK, NFATC3, PLCB1, LEF1, CCND2, WNT5B, NFATC1, MMP7, PRKG2, RBX1, ATP1B4, BAMBI,
MYLK2

Study: PMC7677084
